Organism: Bos taurus
Source: Gene Ontology annotations
Aspect: molecular function
Evidence codes: IEA electronic annotation

Genes annotated directly (1):
- GBA1 (glucosylceramidase beta 1): enables, IEA

GO term: scavenger receptor binding
Binding to scavenger receptors, a family of proteins that are expressed on myeloid cells and are involved in the uptake of effete cellular components and foreign particles.
Identifier: GO:0005124
Parent terms: is a signaling receptor binding
